hsa-miR-1843
Homo sapiens, DIANA-TarBase v9

Targets supported by HITS-CLIP (1814):
AARS1, AASDHPPT, ABAT, ABCA3, ABCB7, ABCC8, ABCG2, ABHD14A, ABHD14A-ACY1, ABHD17B, ABHD2, ABHD3, ABHD6, ABLIM3, ABR, ABTB3, AC079447.1, ACAD10, ACADVL, ACAP2, ACE, ACER2, ACIN1, ACOT8, ACSL1,
ACSL4, ACTB, ACTG1, ACTN1, ACTN2, ACTN4, ACTR8, ACVR1B, ACVR2B, ADCY2, ADCY3, ADCY7, ADD3, ADGRB3, ADGRG1, ADGRG2, ADGRL1, ADGRL2, ADIPOR2, ADNP2, ADRA1B, AFF4, AFG2B, AFG3L2, AGAP1,
AGFG1, AGFG2, AGO2, AGO3, AGO4, AGPAT5, AGT, AHSA1, AKAP11, AKAP6, AKT1, ALAS1, ALCAM, ALDH2, ALDH6A1, ALDOC, ALG13, ALS2, AMD1, AMPH, ANAPC13, ANAPC2, ANK2, ANK3, ANKAR,
ANKFY1, ANKHD1, ANKHD1-EIF4EBP3, ANKIB1, ANKLE2, ANKRD13C, ANKRD17, ANKRD33B, ANKRD44, ANO3, ANO4, ANP32E, AP1G1, AP1M1, AP2A1, AP2A2, AP2B1, AP3D1, AP3S1, APBB3, APCDD1, APEH, APH1A, APLN, APLNR,
APLP2, APP, APPBP2, ARF1, ARF3, ARFGEF2, ARFIP1, ARHGAP18, ARHGAP21, ARHGAP23, ARHGAP26, ARHGAP32, ARHGAP35, ARHGAP5, ARHGEF3, ARHGEF4, ARHGEF7, ARID1A, ARID1B, ARID2, ARID4B, ARID5B, ARL4A, ARL6IP5, ARL8B,
ARMCX2, ARPIN, ARSA, ASAH1, ASAP1, ASCC2, ASCC3, ASCL1, ASF1B, ASH2L, ASIC2, ASPH, ASPM, ASTN2, ASXL3, ATE1, ATF6, ATG13, ATG2A, ATG2B, ATG7, ATL1, ATL2, ATP11B, ATP1A1,
ATP2A2, ATP2B3, ATP5F1E, ATP6V0E1, ATP6V1A, ATR, ATRAID, ATRNL1, ATRX, ATXN1, ATXN2L, ATXN7L3B, AUTS2, AVL9, AXIN1, B3GALNT1, B3GALT1, B3GNT2, BAG3, BAG5, BAX, BAZ2A, BBS5, BCAR1, BCKDHB,
BCL2L13, BCL9, BCL9L, BCR, BECN1, BICD2, BICDL1, BICRAL, BLMH, BLOC1S5-TXNDC5, BLTP1, BLTP3B, BMI1, BMPR2, BNIP3L, BRAF, BRCA1, BRD1, BRD2, BRI3BP, BRPF3, BRWD1, BRWD3, BTAF1, BTBD3,
BTBD7, BTN2A1, BUB1, C11orf87, C15orf40, C1orf50, C1QTNF1, C2CD5, C3AR1, C5orf22, CA2, CABIN1, CACHD1, CACNA1D, CACNB1, CACNB4, CACYBP, CAD, CADM2, CADM3, CADPS, CALM1, CALM2, CAMK2G, CAMK2N2,
CAMKV, CAMTA1, CAND1, CAP2, CAPN7, CAPNS1, CAPRIN1, CARNMT1, CAT, CBL, CBLB, CBLL1, CCDC106, CCDC120, CCDC171, CCDC184, CCDC6, CCDC66, CCDC80, CCDC85A, CCNC, CCND1, CCND2, CCNT1, CCT7,
CD200R1, CD53, CDC16, CDC23, CDC27, CDC34, CDC40, CDC42EP4, CDC73, CDCA7, CDH1, CDH10, CDH18, CDK12, CDK16, CDK19, CDK20, CDK8, CDKL2, CDKL5, CDON, CDS1, CDYL2, CEBPD, CEBPZOS,
CEMIP2, CENPT, CENPV, CEP170, CEP20, CEP350, CEP57, CEPT1, CERS2, CERT1, CFAP276, CHCHD2, CHD2, CHD5, CHD6, CHD8, CHM, CHMP5, CHPT1, CHST15, CHTF8, CIPC, CISH, CIT, CKAP5,
CKB, CLCN3, CLCN5, CLEC16A, CLIC4, CLIP1, CLIP2, CLMN, CLSTN2, CLSTN3, CLU, CLVS2, CMTM4, CNBP, CNDP2, CNKSR2, CNNM1, CNNM2, CNOT11, CNP, CNPPD1, CNTN1, CNTNAP1, CNTNAP2, COG8,
COL21A1, COMMD3-BMI1, COPA, COPS3, COPS4, COPS8, CORO1C, CORO2B, COX14, COX5B, CPD, CPE, CPEB2, CPEB4, CPLX1, CPSF6, CPSF7, CPT1A, CPTP, CRACD, CREB5, CREBRF, CRIM1, CRTAC1, CRTC3,
CRY1, CSE1L, CSMD3, CSNK1A1, CSNK1E, CSNK2A1, CSNK2A2, CTDSPL2, CTNNA3, CTNND2, CTPS2, CTSL, CTTNBP2, CTTNBP2NL, CUEDC2, CUL1, CXCL12, CYBRD1, CYCS, CYFIP1, CYRIB, CZIB, DAAM1, DAG1, DAP,
DAPK1, DARS1, DBNL, DCHS1, DCP1A, DCP2, DCTN4, DDB1, DDHD1, DDOST, DDR1, DDX17, DDX24, DDX41, DDX42, DENND5B, DEPDC1B, DERPC, DGCR8, DGKD, DHCR24, DHDDS, DHPS, DHRSX, DHX30,
DHX33, DHX35, DICER1, DIP2B, DIP2C, DLC1, DLG1, DLG3, DLG4, DLGAP1, DMTF1, DNAAF9, DNAH6, DNAJA1, DNAJB12, DNAJC1, DNAJC13, DNAJC21, DNAJC27, DNAL1, DNM3, DNTTIP1, DOCK10, DOCK3, DOCK4,
DOCK8, DOCK9, DOLK, DOP1A, DPP6, DPYD, DROSHA, DSCAM, DSCAML1, DSEL, DSP, DSTN, DUSP16, DYNC1H1, DYNC1I1, EDC3, EDEM1, EDEM3, EEA1, EEF1D, EEF1G, EEIG1, EFEMP1, EFR3A, EFR3B,
EIF2A, EIF2AK1, EIF3A, EIF3D, EIF4E, EIF4E2, EIF4G1, EIF4G2, EIF4G3, EIF5, EIPR1, ELAPOR2, ELF1, ELOVL1, ELOVL7, ELP2, ELP3, EMC1, ENO2, ENOPH1, ENOX2, ENPP2, ENSG00000203546, ENSG00000251569, ENSG00000255330,
ENSG00000255508, ENSG00000256206, ENSG00000256500, ENSG00000257767, ENSG00000258653, ENSG00000259900, ENSG00000260371, ENSG00000260836, ENSG00000262304, ENSG00000264813, ENSG00000267022, ENSG00000267261, ENSG00000268173, ENSG00000273088, ENSG00000273155, ENSG00000282034, ENSG00000282278, ENSG00000283580, ENSG00000284461, ENSG00000285589, ENSG00000285641, ENSG00000285827, ENSG00000288637, ENSG00000288698, ENSG00000290180,
ENTPD3, EP300, EP400, EPAS1, EPB41L3, EPHA3, EPHB1, EPHB4, EPHX2, EPHX4, ERBIN, ERGIC1, ERH, ERI3, ERLIN1, ERLIN2, ERMP1, ERO1A, ESAM, ESRRG, ETF1, ETV3, ETV5, EWSR1, FAIM2,
FAM117B, FAM120A, FAM124A, FAM124B, FAM168A, FAM219A, FAM220A, FAM222B, FANCA, FARSB, FASN, FASTKD4, FAT1, FAT3, FBRS, FBXL16, FBXO28, FBXO3, FBXO30, FBXO8, FEM1B, FEM1C, FERMT2, FERRY3, FGD4,
FGD6, FGFR1, FGFR2, FILIP1, FIP1L1, FKBP9, FKBPL, FLCN, FLNA, FLNC, FLRT2, FMN2, FNBP1L, FNBP4, FOSL2, FOXG1, FOXJ2, FOXJ3, FOXK1, FPGT-TNNI3K, FRAS1, FRAT1, FRK, FSTL1, FUS,
FUT8, FXN, FYN, FZD2, FZD3, G3BP1, G3BP2, GAB1, GABRA3, GABRA4, GABRB2, GABRD, GABRQ, GAD2, GALNT14, GALNT17, GALNT6, GAPVD1, GAREM1, GART, GATA6, GATAD2B, GATC, GBF1, GCC2,
GCN1, GDF5, GDI1, GEMIN4, GEN1, GFPT1, GGT5, GIGYF1, GIT1, GLE1, GLI4, GLMP, GLRA2, GLS, GLYR1, GMFB, GNA11, GNA14, GNAI3, GNAO1, GNAQ, GNB2, GNB4, GNE, GNG12,
GNPNAT1, GNPTAB, GNPTG, GOLGA4, GOLM2, GOLPH3, GOLPH3L, GORASP2, GOT1, GPATCH8, GPCPD1, GPD2, GPI, GPR108, GPR137B, GPR137C, GPR162, GPR176, GPR180, GPR19, GPR21, GPR6, GPRC5A, GPSM2, GREB1,
GRIA3, GRIA4, GRID2, GRIN2B, GRINA, GRM3, GRM5, GRPEL1, GSTM3, GSTP1, GTF2E2, GTF3A, GTF3C1, GTF3C3, GTF3C4, GTPBP1, GUCY1A1, GUCY1A2, H2AC16, H2BC12, H2BC12L, H2BC6, H2BC9, H4C9, HABP4,
HAPSTR1, HBP1, HCFC2, HCN4, HDLBP, HEATR5A, HECTD4, HELZ, HERC1, HERC3, HERC4, HERC6, HES1, HGS, HHATL, HIC2, HIPK2, HIPK3, HIVEP3, HMCES, HMGCS1, HMGN4, HMGXB3, HNF1B, HNRNPC,
HNRNPK, HNRNPM, HNRNPUL1, HPCAL1, HPS3, HPS5, HS3ST5, HSD17B12, HSP90AA1, HSP90AB1, HSP90B1, HSPA12A, HSPA4, HSPA8, HSPA9, HSPD1, HTATIP2, HTR6, HTT, HUWE1, HYCC2, IARS1, IDH3B, IDS, IER5L,
IFFO2, IFITM2, IFT70B, IFT80, IGBP1, IGF1R, IGFBP5, IGLON5, IKBIP, IKBKB, ILF3, ING4, INPP5F, INTS1, INTS15, INTS3, INTS4, INTS6, INTS6L, IPO5, IPO7, IPO9, IRF2BP2, ITCH, ITFG1,
ITGAV, ITM2B, ITPR2, ITSN1, JADE1, JAK1, JAK2, JARID2, JDP2, JMY, JTB, KALRN, KAT2A, KAT6B, KAT7, KBTBD2, KCNA4, KCNB2, KCNC2, KCNH7, KCNH8, KCNJ3, KCNJ6, KCNK2, KCNK4,
KCNMA1, KCNQ2, KCNQ3, KDM2A, KDM3B, KDM4C, KDM5A, KDM5B, KDM6B, KHK, KIAA0319, KIAA0408, KIAA1191, KIAA1217, KIAA1549L, KIDINS220, KIF20A, KIF21B, KIF3B, KIF5A, KIRREL1, KLF15, KLF3, KLF5, KLF6,
KLF9, KLHDC2, KLHDC3, KLHL1, KLHL13, KLHL15, KLHL18, KLHL24, KLHL8, KMT2A, KMT2B, KMT2C, KMT2D, KPNA1, KPNA3, KRAS, KRTCAP2, KTN1, L1CAM, LAMB2, LAMTOR1, LANCL1, LATS1, LCMT2, LDB1,
LDB2, LDLR, LDLRAD4, LDLRAP1, LEMD3, LEPROT, LEPROTL1, LETMD1, LGALSL, LGR5, LHX2, LIN54, LIPE, LMAN2L, LMLN, LMO4, LMO7, LOC128125822, LONRF1, LOXL2, LPAR1, LRFN2, LRP1, LRP12, LRP3,
LRP6, LRP8, LRPPRC, LRRC3B, LRRC41, LRRC8B, LRRFIP1, LRRN3, LRRTM2, LSR, LTN1, LUC7L, LYPLA2, MACF1, MACIR, MACROH2A1, MADD, MAGI1, MAGI2, MAGI3, MAML2, MAN2A2, MAN2B2, MAP1A, MAP1B,
MAP2, MAP2K1, MAP2K4, MAP3K1, MAP3K12, MAP3K2, MAP3K7, MAP4, MAPK10, MAPK14, MAPK8IP3, MAPKAPK2, MAPKBP1, MAPRE2, MAPRE3, MARCHF6, MARCHF7, MARF1, MARK2, MARK3, MAS1, MAST1, MAST3, MATCAP2, MBD1,
MBD2, MBNL2, MBNL3, MBOAT7, MCCC1, MCF2L, MCL1, MCM2, MCM4, MCM6, MDH2, ME3, MED12L, MED13L, MED22, MEF2A, MEF2C, MEGF11, MEGF9, MEN1, METAP2, METTL14, METTL25, MEX3B, MGA,
MGAT5, MGLL, MGP, MGRN1, MIA2, MIA3, MICAL2, MICALL1, MIDN, MINK1, MIS18BP1, MKKS, MLEC, MNT, MON2, MORF4L1, MPV17, MPZL2, MRC2, MRPL28, MRPL30, MRPS15, MRPS27, MRPS30, MRPS34,
MRPS7, MRRF, MRTFA, MRTFB, MSL1, MSL3, MT-CO1, MT-CYB, MT-ND3, MTA3, MTAP, MTCL2, MTHFR, MTMR3, MTOR, MXD1, MYADM, MYBL1, MYC, MYCBP2, MYH10, MYH7, MYH9, MYLK, MYNN,
MYO18A, MYO1D, MYO1E, MYORG, NAA25, NAA38, NAA80, NABP1, NACC1, NALF1, NAPA, NAPEPLD, NAT10, NAV1, NAV2, NBAS, NCALD, NCAM2, NCAPD2, NCAPD3, NCAPH2, NCDN, NCKAP1, NCKIPSD, NCOA1,
NCOA3, NCOA4, NCOA6, NCOR2, NDRG1, NDRG3, NDUFA6, NDUFAF2, NDUFS1, NECAB1, NEDD4L, NEGR1, NEK6, NEMP1, NEO1, NETO1, NEXMIF, NF1, NFASC, NFAT5, NFATC3, NFE2L2, NFIA, NFIX, NFX1,
NFYA, NHLRC2, NHSL3, NIN, NINJ1, NIPA1, NIPA2, NIPBL, NIPSNAP1, NIT2, NKAIN2, NLGN1, NLK, NME1, NME1-NME2, NME2, NMT2, NOL9, NONO, NOTCH2, NOTCH3, NOVA1, NPAS2, NPNT, NR1D1,
NR1D2, NR2F1, NR3C1, NR4A1, NR4A2, NR4A3, NR6A1, NRCAM, NRXN1, NRXN3, NSFL1C, NSG1, NSMAF, NSUN2, NTM, NTNG2, NUAK1, NUB1, NUCB2, NUCKS1, NUDT17, NUFIP2, NUP210, NUP210L, NUP43,
NUP98, NXT2, NYAP1, NYAP2, OCLN, OGFOD1, OGFRL1, OGT, OLFM1, ONECUT2, ORC4, OXSR1, PABPC1, PABPC4, PACS1, PAFAH1B1, PAG1, PAK1, PAK2, PAK5, PALS1, PALS2, PAPSS2, PAQR8, PARP12,
PARP2, PATZ1, PCDH1, PCDH11Y, PCDH17, PCDHGA1, PCDHGA10, PCDHGA11, PCDHGA12, PCDHGA2, PCDHGA3, PCDHGA4, PCDHGA5, PCDHGA6, PCDHGA7, PCDHGA8, PCDHGA9, PCDHGB1, PCDHGB2, PCDHGB3, PCDHGB4, PCDHGB5, PCDHGB6, PCDHGB7, PCDHGC3,
PCDHGC4, PCDHGC5, PCLO, PCM1, PCNT, PCYOX1, PDCD4, PDCD6IP, PDE10A, PDE1B, PDE1C, PDE3B, PDE4B, PDGFRA, PDGFRB, PDIA3, PDK2, PDLIM4, PDS5A, PDS5B, PDZD11, PEAK1, PEG10, PEG3, PEX13,
PEX14, PEX5L, PFN1, PGAP1, PGAP6, PGBD1, PGM2L1, PHACTR2, PHAF1, PHC3, PHF12, PHF14, PHF2, PHF20, PHKA2, PHKG2, PHLPP2, PI4KA, PI4KB, PIGM, PIGN, PIK3R1, PIK3R2, PIK3R3, PIK3R4,
PIKFYVE, PIM2, PINX1, PIP4K2C, PITPNA, PITPNB, PITPNM3, PKP4, PLAGL2, PLBD2, PLCE1, PLCG1, PLEC, PLEKHA3, PLEKHA6, PLEKHH3, PLEKHM1, PLIN2, PLOD3, PLP2, PLPP4, PLPPR2, PLPPR3, PLS3, PLXNA2,
PLXNA3, PLXNA4, PLXNB2, PLXNC1, PNMA2, PNPLA6, POFUT3, POLR1A, POLR3A, POMGNT2, POMK, POU6F2, PPA1, PPARGC1B, PPAT, PPFIA2, PPFIBP1, PPID, PPIG, PPIP5K1, PPIP5K2, PPM1A, PPM1D, PPM1E, PPM1L,
PPME1, PPP1R13B, PPP1R16B, PPP1R1B, PPP2R1B, PPP2R2A, PPP2R5E, PPP3CB, PPTC7, PRDM2, PRDM4, PRELP, PRKAA1, PRKACB, PRKAG2, PRKCE, PRKCQ, PRKDC, PRLR, PRMT1, PROSER1, PRPF19, PRPF3, PRPF38B, PRPF6,
PRPF8, PRR12, PRR13, PRR14L, PRR9, PRRC1, PRRC2B, PRRC2C, PRSS12, PRUNE1, PRUNE2, PSMA1, PSMA2, PSMB3, PSMC4, PSMD10, PSMD12, PSMD14, PSME4, PTBP2, PTGES3, PTP4A1, PTPN12, PTPN3, PTPN4,
PTPN9, PTPRA, PTPRF, PTPRU, PUM2, PURB, PYGB, PYGO2, QARS1, QKI, QSOX1, RAB11FIP4, RAB2A, RAB3GAP2, RAB5A, RAB5B, RAB8B, RAB9B, RABGAP1, RABGEF1, RABL6, RACGAP1, RAI1, RALA, RALGAPA2,
RALGAPB, RANBP6, RAP1GAP, RAP2C, RAPGEF1, RAPH1, RARS1, RASA1, RASAL2, RASGEF1C, RBBP4, RBBP6, RBCK1, RBM12, RBM14-RBM4, RBM23, RBM25, RBM27, RBM33, RBPJ, RC3H1, RCAN2, RCC2, RCN2, RCOR1,
RDH12, REG1A, REPS2, RETREG3, REV1, REV3L, RGCC, RGL1, RGMB, RGS7BP, RHOBTB2, RHOBTB3, RICTOR, RIMS2, RLIM, RMND5A, RND2, RNF10, RNF126, RNF13, RNF130, RNF146, RNF157, RNF166, RNF181,
RNF20, RNF213, RNF214, RNF24, RNF34, RNF4, RNF40, RNFT1, RNFT2, ROBO1, ROCK2, RORA, RPAP3, RPL23A, RPN1, RPP30, RPS17, RPS3, RPS3A, RPS6KB1, RPTOR, RRAGA, RRBP1, RREB1, RRM1,
RRP12, RSBN1, RSF1, RSPRY1, RTCB, RTKN2, RTL5, RUNX1T1, RUSC1, SAMD12, SAMTOR, SAP130, SASH1, SATB1, SATB2, SC5D, SCAI, SCAMP1, SCAMP3, SCAP, SCARA5, SCFD1, SCFD2, SCG2, SCN1A,
SCN1B, SCRT1, SCYL2, SDAD1, SDHAF2, SEC11A, SEC23B, SEC24B, SEC24C, SEC31A, SEC61A1, SECISBP2L, SEL1L3, SEMA3E, SERGEF, SERPINB6, SESN2, SESN3, SETBP1, SETD1A, SETD5, SEZ6, SF1, SF3B1, SFT2D2,
SH2D3C, SH3GLB1, SH3GLB2, SH3RF1, SHB, SHC3, SHH, SHISAL1, SHPK, SIDT2, SIK2, SIN3B, SLAIN2, SLC10A3, SLC12A4, SLC12A5, SLC12A6, SLC16A2, SLC1A2, SLC1A6, SLC20A1, SLC22A17, SLC23A2, SLC24A4, SLC25A11,
SLC25A16, SLC25A37, SLC25A5, SLC26A6, SLC29A2, SLC2A10, SLC2A14, SLC30A7, SLC30A9, SLC36A4, SLC38A1, SLC38A2, SLC39A14, SLC3A2, SLC41A2, SLC43A3, SLC44A2, SLC4A10, SLC4A7, SLC6A11, SLC6A13, SLC6A6, SLC6A8, SLC71A2, SLC7A11,
SLC8A1, SLCO3A1, SLIT1, SLIT3, SLITRK2, SLMAP, SMARCA2, SMARCC2, SMC2, SMC3, SMG1, SMIM10L3, SMU1, SNAP91, SNX10, SNX16, SNX30, SON, SORT1, SOX10, SOX4, SOX6, SOX7, SOX9, SP4,
SPAG9, SPECC1L, SPECC1L-ADORA2A, SPEN, SPG21, SPHKAP, SPIN1, SPOP, SPOPL, SPRYD3, SPTB, SPTBN1, SPTLC2, SPTY2D1, SRC, SRCAP, SREBF2, SRP54, SRP72, SRPK1, SRR, SRRM1, SRSF2, SRSF4, SRSF9,
SS18L1, SSBP3, SSH2, SSR2, SSRP1, ST18, ST7L, ST8SIA3, STARD7, STAT6, STEAP4, STK26, STK35, STK38, STK38L, STK39, STK4, STMN2, STOML2, STRN, STX16, STX16-NPEPL1, STX17, STX7, STXBP5,
SUMO1, SUPT16H, SUPT5H, SUPT6H, SURF4, SUZ12, SYMPK, SYN3, SYNE1, SYNE2, SYS1, SYT11, SYT2, TAB3, TACC1, TAF1B, TAF5, TAF5L, TAF9B, TAGLN, TANC1, TARBP1, TARS3, TASOR, TBC1D20,
TBC1D4, TBC1D9, TBC1D9B, TCERG1, TEFM, TELO2, TENM2, TENM3, TENM4, TENT4A, TERF2IP, TES, TET2, TEX2, TFDP1, TGFBR2, THOC5, TIAL1, TIMCC, TIMM23, TIPARP, TJP1, TLK2, TLNRD1, TM9SF3,
TMED10, TMED5, TMEM106B, TMEM117, TMEM135, TMEM154, TMEM178B, TMEM181, TMEM184B, TMEM198, TMEM243, TMEM248, TMEM50A, TMEM50B, TMEM62, TMEM63A, TMEM87A, TMOD2, TNFRSF10B, TNFSF10, TNKS, TNKS2, TNNI3K, TNPO1, TNPO3,
TNRC6B, TNS1, TOLLIP, TOMM5, TOP1, TOP2B, TOPBP1, TOPORS, TOX2, TP53BP1, TP53BP2, TPBGL, TPGS2, TPRA1, TPRG1L, TPTEP2-CSNK1E, TPX2, TRAPPC6A, TRAPPC8, TRAPPC9, TREM2, TRIM2, TRIM37, TRIM59-IFT80, TRIM66,
TRIM8, TRIO, TRIP12, TRPC4AP, TSC22D3, TSHZ1, TSNARE1, TSNAX, TSNAX-DISC1, TSPAN5, TSR1, TTBK2, TTC17, TTF2, TTL, TUBE1, TUT7, TXNDC5, TYMS, TYW5, UBA6, UBAC2, UBAP2L, UBASH3B, UBE2J1,
UBE2V2, UBE3C, UBE4A, UBE4B, UBR2, UBR3, UBR4, UFL1, UNC13A, UNC13C, UNC5D, UNC80, UPF1, UPP1, USF1, USP1, USP13, USP20, USP24, USP32, USP33, USP38, USP48, USP5, USP54,
USP7, USP8, USP9X, UTP14A, UTP14C, UVRAG, VAMP4, VAMP7, VANGL1, VAPB, VASH1, VCP, VCPIP1, VEGFC, VEZT, VIPAS39, VLDLR, VMA12, VMP1, VPS13A, VPS13B, VPS13C, VPS13D, VPS35, VPS37A,
VWC2L, VWF, WAC, WARS1, WASF1, WASHC1, WASHC4, WASHC5, WBP11, WDFY3, WDR36, WDR47, WDR48, WDR6, WFS1, WNK1, WNK3, WSB1, WWC1, WWC2, WWP1, WWP2, XIAP, XPC, XPO5,
XPO7, XTBD1, YAP1, YARS1, YES1, YIF1A, YLPM1, YME1L1, YPEL3, YTHDF1, YWHAE, YWHAG, YWHAZ, ZBED6, ZBTB10, ZBTB16, ZBTB20, ZBTB26, ZBTB33, ZBTB34, ZBTB39, ZBTB41, ZBTB43, ZBTB44, ZC3H14,
ZC3H6, ZDHHC17, ZDHHC18, ZDHHC21, ZDHHC22, ZEB2, ZER1, ZFAND4, ZFHX2, ZFHX3, ZFP36L1, ZFP91, ZFPL1, ZFPM1, ZFX, ZIC5, ZKSCAN2, ZMIZ1, ZMYM2, ZMYM4, ZNF106, ZNF142, ZNF148, ZNF236, ZNF281,
ZNF284, ZNF346, ZNF410, ZNF451, ZNF507, ZNF644, ZNF652, ZNF664, ZNF747, ZNF84, ZSWIM3, ZSWIM6, ZYG11B, ZZEF1

Targets supported by HITS-CLIP, qCLASH (2):
MT-ND5 TUBA1B

Targets supported by qCLASH (1):
SLC35F5
